Organism: Macaca mulatta
Source: Gene Ontology annotations
Aspect: biological process
Evidence codes: IEA electronic annotation

Genes annotated directly (1):
- NOTCH1 (notch receptor 1): involved in, IEA

Further genes annotated to more specific terms (3):
BMPR1A, MAML1, TBX5

GO term: atrioventricular node development
The process whose specific outcome is the progression of the atrioventricular (AV) node over time, from its formation to the mature structure. The AV node is part of the cardiac conduction system that controls the timing of ventricle contraction by receiving electrical signals from the sinoatrial (SA) node and relaying them to the His-Purkinje system.
Identifier: GO:0003162
Synonyms: AV node development
Parent terms: is a cardiac muscle tissue development; part of cardiac conduction system development
Child terms with annotated genes: atrioventricular node cell differentiation (3)
